Set: Osteoporosis
Species: Homo sapiens
Database: Enrichr library MAGMA Drugs and Diseases
Set type: genes mapped to variants associated with a trait
Resource: https://github.com/nybell/drugsets/tree/main/DATA/GENESETS

Genes (11):
ATP6V1A, CYP19A1, FDPS, IL11, MVK, PLAU, PTPN4, PTPRC, PTPRE, PTPRS, VDR
